Organism: Mus musculus
Source: MSigDB 2026.2.Mm, Mammalian Phenotype Ontology

Members (13):
- Ednrb (endothelin receptor type B)
- Ercc6 (excision repair cross-complementing rodent repair deficiency, complementation group 6)
- Fgfr3 (fibroblast growth factor receptor 3)
- Gas2 (growth arrest specific 2)
- Kcnma1 (potassium large conductance calcium-activated channel, subfamily M, alpha member 1)
- Mpzl2 (myelin protein zero-like 2)
- Nr2f1 (nuclear receptor subfamily 2, group F, member 1)
- Pou4f3 (POU domain, class 4, transcription factor 3)
- Psap (prosaposin)
- Spry2 (sprouty RTK signaling antagonist 2)
- Tmc1 (transmembrane channel-like gene family 1)
- Tubb4b (tubulin, beta 4B class IVB)
- Usp53 (ubiquitin specific peptidase 53)

Gene set: MP_ABNORMAL_DEITERS_CELL_MORPHOLOGY
any structural anomaly in the supporting cells of the spiral organ which are attached to the basement membrane and receive the hair cells between their free extremities
Exact source: MP:0004302
